Organism: Homo sapiens
Source: Enrichr library TargetScan microRNA 2017
Set type: predicted targets of a microRNA
Resource: http://www.targetscan.org/

Genes (2000):
GPAT4, OPA3, NLGN4X, KLHDC3, PPP2R2C, BHLHE41, SCN2A, ZNF780A, LHFPL3, LRRC37A3, RABL3, PTDSS1, ADAMTS14, CACNA1G, DCAF7, BCDIN3D, PTCD2, TRL-AAG2-3, BAZ1B, OPCML, IGSF23, ZSCAN2, HECTD4, OCIAD1, EFNA5,
GUCY1A1, NUTM1, ANKH, UBE2E2, AKAP3, MAP6, NKAIN1, PFKFB3, OAS2, PLRG1, PHF8, TRPM3, CCDC83, C17orf67, XPNPEP3, FUT8, ALKBH5, PRDM8, VIPR2, UTP14C, TAFA2, PWWP3B, CSNK1A1, CABS1, PAPOLG,
ERP44, NHSL3, PLA2G12B, SLC18A3, BCL11B, PRKX, TRAM1L1, ARRB1, SIM2, ATG13, ERC2, ATP11B, C1orf115, MRGBP, ZNF280A, HOOK3, COL1A2, HIBADH, RTL10, OS9, COL26A1, CAT, IFRD1, CCNY, NPC1,
PCDHA8, MRPS14, GRM5, RXRA, UBR1, ARHGAP11A, CR1, TLK1, INPP4A, SPATA13, MAP3K12, TUFT1, PAK3, XXYLT1, SNX1, TMEM87B, ABCC4, DDB2, OLFML2A, ZSCAN30, BCLAF1, ACVR1C, CDHR3, CKAP2L, NDUFA11,
GREB1, FRMD1, PITPNM2, PLEKHG2, SMAD4, TNFRSF10D, MDGA1, EPM2A, PRR20C, MEAK7, EPHB2, SLC17A4, PLLP, FAT3, CEBPG, SERINC5, SYT14, SSTR1, ZNF415, FOXD4L1, KIF1C, ADPRH, RPS6KA2, NKX2-8, SYT6,
AIF1L, THRB, WAC, VTCN1, PPP1R16B, LINC02693, ARK2C, SIRPA, NCAM2, EPB41L1, ERMP1, DKK3, PCDHA4, CETN2, ZNF280C, LNPEP, OSBPL2, HSD17B13, CALCR, DCAF6, HSPA5, PLXDC1, CBX5, METTL16, GK5,
GALM, CHD5, PIN4, ARL4D, SCYL2, CCNJL, CPT1A, EXOG, BTBD3, GALNT14, SLC37A3, YBX1, FSD1L, SLC35D1, ATPAF1, PDSS2, LAMC3, SORCS2, CATSPER2, ZNF644, DCAF17, PAPOLB, GPR85, SCUBE2, ELF3,
PGM5, RNF186, NPY4R, EPHA10, NAP1L4, VPS13B, ELFN2, PTCHD4, RDH11, KCNJ14, DOK2, PCDHA12, RETSAT, CDKN2B, PCDH18, PRCD, JAK3, AKAP13, PLEKHG7, ATRN, PDE12, PRUNE2, NRIP3, CCSAP, TRIO,
SLC35F1, RNF180, SPIN1, JMY, ABCA1, GRAMD1C, SCARF1, FBXW2, PEDS1, SYNJ2BP-COX16, TXNL4B, PATJ, HBG1, SLC20A1, SGSM1, PSEN2, ZNF106, POTEM, CHST14, ZNF793, ZNF763, SLC16A9, SELENOI, GID8, AP5Z1,
TSPYL5, UBN2, APOBEC3H, CACNG8, PRCP, LPP, MUC20, MYADM, NOD1, LCORL, SMCR8, LARP4B, FBXL14, NEBL, CDKL2, AASS, NIPAL3, LRRTM2, ELAVL1, DPF2, VSTM4, TENT4B, PDK3, TBX5, C10orf67,
PGR, PLEKHH1, BCL7B, CFAP410, FUT1, RAVER2, TXNDC16, KDSR, PTEN, TVP23C-CDRT4, HMG20A, ZHX3, FLCN, FOSL2, SALL1, MKNK1, OPN1MW, CRACD, PDXK, DOCK8-AS1, NACC2, USP39, KHK, PPIE, IGF2,
LEPR, PEX13, DYNLL2, FECH, CREB3L2, ZBTB3, SLC25A43, DCAF16, GABRB2, APOBEC3F, UBE2QL1, ZBTB47, BAG5, RPS6KA6, TVP23B, RPS6KB1, ZNF664, RPS24, MCUR1, PTPRD, MCM4, ZNF557, GLT8D1, TCEANC2, ZBTB34,
RIMBP3B, CHRNA7, TSHZ2, AFF2, CDC42SE2, HYOU1, TOX4, CARHSP1, RASSF5, CNKSR2, CDCA5, ORAI3, SEMA3G, SLC12A8, SPRN, INPPL1, IL6R, CYP2U1, GAL3ST4, IGF2BP1, ZNF333, NUDT2, IPO9, RNF121, FOXJ3,
C8orf58, RASSF6, FOXD4L6, ZNF596, CCDC89, PFDN1, TPCN1, SLC10A2, ST6GAL1, CUX2, STMP1, FAHD1, ERLIN2, SULF2, ATG12, STRN, FBXL4, HOMEZ, HERPUD1, HEMK1, ZNF607, FAM76A, INAVA, FCRL4, BCL2L2,
PKN2, SCARB2, MTSS1, ARHGEF6, GHR, ZNF816-ZNF321P, CASR, MOB3A, SLC26A9, MIMS2, LARP1, PAPOLA, GATAD2A, ATRNL1, CSDC2, PCDHAC2, PCDHA1, RASSF2, PPTC7, EPS15, CMBL, BAAT, RAB4A, MADD, KCNJ13,
GPR12, TGFA, NFKBIE, CAMLG, ABCG1, BNC1, VCPIP1, SCN5A, SLC6A4, RBFOX2, FAXC, SLC13A1, IL15, WBP1L, PRKAR1A, MCEE, MRPS27, MEGF11, NUTM2D, ANKRD13B, TAT, NMT2, CMTM4, IL17D, TRAF5,
SLC37A2, SLC14A1, USF3, DCX, FRG2, LNX2, CYP11B2, NBR1, PEX26, TPM3, GAB3, ZBED1, IFNGR1, LRRC2, FAHD2B, KPNA4, ASPH, LRATD1, ZNF705D, FBXO41, RPS6KA3, SOX1, RUBCN, SH2B3, U2SURP,
ADRA2A, DCAF10, UTP11, GAB1, MRTFB, ENPP1, ARHGEF12, INCA1, MAPK9, TLCD5, AS3MT, RFX7, TENT5A, NMUR1, SAR1A, ENTPD7, CALN1, RAX2, WDR64, DUSP19, SPTLC3, EGFLAM, SLC29A3, DCP2, CHST11,
PPFIBP1, KCNS1, CAST, IL22RA1, NUP42, P2RY6, CDIP1, GPC5, FAM169A, MLLT6, POGK, HMBOX1, ABCA13, AFG2A, CD59, COXFA4L2, SRP19, ATP1B4, CNOT6L, GATD3, SELE, ZNF672, TACC1, EMCN, SERPINA3,
CDK5R1, METTL2B, GREM2, MDGA2, SOX12, NUFIP2, F5, CLEC16A, ZNF566, P2RX1, MAGEA6, ALDH1L2, ATF7, GNG12, FERRY3, ADAM11, PRSS35, PCBP2, SLC1A2, NCALD, ING5, CEACAM8, AFM, PVR, ZNF605,
PRDM16, POLD1, EBF1, NFIB, DDAH1, PAICS, IRAK1, PAN3, WHAMM, ABCB8, TMEM185B, FIBIN, KLF9, SPECC1L, KRT4, HDAC8, DUSP26, TMEM151B, ATP6V1G1, ABCA3, TLCD3A, ZNF365, ATP2A2, TCOF1, GEN1,
HOXA3, CDRT4, KCTD4, C20orf203, APOA5, RDH14, HSH2D, RBMY1J, DDX3X, UROC1, LAPTM4B, ATAD2, ARHGEF37, SPTBN1, NAA60, ZNF490, CALD1, PSAPL1, ZFP30, CLEC6A, ARSJ, EEIG1, ANO4, PALM2AKAP2, LYRM7,
DGAT1, FMNL3, ZNF185, BCCIP, ZNF805, TAF5L, ZC3H12C, TNFRSF1A, ABCA12, ZNF772, SHC3, HS1BP3, CCDC50, ERO1B, DENND11, SIX6, ERICH3, TMEM167B, ZCCHC24, NKX3-1, TIMP3, ALDH2, CLUH, BORCS5, DPY19L2,
SOX17, UBE2G1, ZDHHC23, SLC27A4, BCL2L11, CXCL14, PACS2, CYTH2, WDR27, RNMT, RAB27B, CAMK2N1, RSPO4, ATP2B3, MINDY2, IRGQ, PEX5L, ABHD4, SIX4, ADAM7, MGAT1, RIC8A, SGCD, MYL9, PAX3,
PCYT1B, MMS22L, PTPRB, PAQR8, NUTM2G, BICD2, TTLL4, RTL8A, MOB3B, RUFY3, FNDC3B, DHDDS, ATXN7L1, TBC1D9B, PIRT, RPP38-DT, TENM1, ZNF740, ZNF440, SPATA31D4, PRRG4, SAMD12, NFIA, MLXIP, ATXN7,
MET, IQSEC1, RNF144A, CSGALNACT1, MPRIP, ADAM20, TAOK1, PRR20D, PHF14, CD84, ACADSB, GGACT, URB1, DOK6, SERPINB9, ZBTB8A, RPE65, ZNF780B, SFXN3, MACO1, PDAP1, USP30, NEFM, CDC23, CMSS1,
GFRA1, UNC13C, INMT, AMMECR1L, PAQR5, ZNF850, FOXP2, SLC2A13, FASTKD2, INPP5K, FOXE1, NOTCH1, UBE2Q2, BMP8B, GAS7, STX8, GNAI3, KREMEN1, TRARG1, CXCL3, MID1, NMT1, TNFRSF9, GPR15LG, SPRED1,
RNASEH1, FLNB, CCR7, ZSCAN31, PTPN11, SAMD4A, ZC3H7B, LRP8, MMD, IPO7, CASC3, NFE2L1, FUT7, KCNN3, CD209, G6PC1, CHML, HAVCR2, SYT9, PECAM1, RIMBP2, SAR1B, MAPK6, ANKS6, TSPAN3,
FSTL4, ZNF710, CRIP2, GLB1L3, NLGN4Y, UGGT1, BPNT2, MTHFD1L, FBXL16, ZNF705A, PCDH11X, SLC24A4, HADH, CACNG4, ATXN1L, MECOM, MTMR9, CNTLN, RBM4B, CPEB1, PPP6R2, LBR, TRMT1L, AGO4, MAU2,
KCNJ11, FKBP7, FGFR3, SOX9, KCNQ5, AKAP5, PGAP1, INPP5J, SHE, ELOVL2, DPYSL2, PPCDC, SIMC1, ATP11A, RBMXL1, NCOA4, ZNF526, SYNRG, BEND2, PPP3R2, HEATR1, NFASC, TMTC3, PCDHAC1, WWTR1,
WFDC1, BDH1, SLC22A23, KCNH1, PRKCA, EIF4A2, FAF2, STC2, KDM7A, FAM168A, ARHGAP1, TRIM14, NKX3-2, KIAA0825, STAC3, NOX4, KCTD3, ZNF2, FCRLB, SLC25A42, SLC25A26, GNG2, ULK2, TUB, IFITM10,
RIMBP3C, TMEM181, LIMD2, ZNF770, ZSCAN32, AGFG1, SULT4A1, LBH, ADRA2C, RELL1, ACTRT3, DESI1, MFSD6, LRTOMT, MCM9, UBE2R2, ILRUN, UTP25, PARM1, DLC1, NUSAP1, ZKSCAN3, DCANP1, PTPRU, KRT85,
ZNF20, ACBD5, CNTNAP2, BAHCC1, PCSK6, EEF2K, SCD, PADI1, GRM6, TANGO2, PI4K2A, HOXD9, F7, PCDHA10, SAP30L, MMP8, ANKRD12, STAMBP, S1PR1, WIPI2, STX17, GLYR1, PPP1R12B, FBXO44, CERS6,
SFTPB, GCC2, NOM1, ASB6, VANGL1, ST8SIA4, TM2D2, SLC35F2, TNRC18, MAPK8IP3, ATP6V0D2, TAPBP, ZNF677, RBMY1E, IPPK, RAB36, KCTD21, SRPRB, APOLD1, HABP2, C22orf46P, ALDH1A3, CYB561D1, AP1S3, ZIC4,
ITPK1, PRPF3, FAM13B, RGS17, CLEC4D, MAP3K14, ANTXR2, HIP1, FLT1, LTBP2, HAPLN4, CDH23, TSTD2, ZNF700, GPR158, GIMAP1, TSPAN1, MLH3, APOL6, PLD1, ENAH, MS4A7, GCSAM, ADCY1, ARPP21,
DNAI4, KCNE3, GRIN3A, FRG2C, XPO6, PUS7, PYROXD1, GATA5, SMYD5, HIF1AN, TMEM242, NALCN, ZNF611, STOX1, BMP8A, CNNM2, GABRG1, TWSG1, SURF4, NIPA1, UBE4B, SNF8, TMTC2, LRCH2, GPR132,
TCF20, STEAP2, BCL2L15, MANEA, NDUFAF5, TRAPPC13, NCKIPSD, SEC23IP, HOPX, GRP, DYNC2I2, FAM177A1, GTPBP10, SLC6A1, SLC5A6, AREL1, TAPT1, CIAO1, TMEM81, SPATS2L, KCNJ12, PDGFRA, UHRF1, ZNF469, NEFL,
NCAM1, ZNF678, KCNQ3, CELSR3, ZNF711, ANO10, NKD1, PUM1, PHF6, ZNF681, INTS15, RASGEF1C, CAPN6, GPR17, PIK3R3, CRAMP1, LMO2, SLC7A14, PRH2, ZMYM3, PFKFB2, HEYL, ZNF543, NAT8B, SH3BP4,
NDRG1, USP31, SIN3A, KANSL1L, PNPO, ISCU, SYNGR1, DIPK2B, CTIF, VOPP1, WDR81, PABPC4L, POC1B, SRBD1, JADE2, CCDC122, ARFIP2, NEUROG2, CHMP1B, SEPSECS, FNDC1, AKT3, MMP15, TRAF7, SHANK2,
UBXN7, GNB4, NKPD1, CHDH, CFAP263, WDR36, ZNF548, FAXDC2, ATG9B, CNBP, UPF2, SNX29, RAB21, TNRC6B, ATP2B1, MAP3K13, TRMT2A, TRIM37, CRY2, C22orf23, POGLUT3, DLG1, ZNF221, HIPK3, CDKL5,
CWC27, CASD1, MTX3, LRRC19, VEZT, MTHFR, C3orf70, SHROOM4, C2orf68, RHOBTB2, RBMY1B, ECT2L, RAPGEF1, YAF2, HEG1, ERCC4, NOS1AP, SMARCD2, EZH1, AFF1, GADD45B, AGTRAP, OLIG2, SLC17A6, MAP3K1,
RHPN1, SLC38A1, CD300E, LINC03042, PLXNA2, CLLU1, RSPH3, TVP23C, WDR45, LCP1, ARL5A, NEMP2, DYNLT3, XIAP, KDM1A, SOX2, CSNK1G1, NTRK2, ACVRL1, SCNM1, FABP4, N4BP1, EDARADD, TGM5, AP4S1,
ERMAP, FERMT1, BACH2, CELF5, TRIM13, RPTOR, PCDHA3, TLL2, RAP1GAP2, ZC3H11A, SCD5, ELMO2, NCS1, SFXN1, PPIL6, GINS3, EHF, LPAR2, C19orf12, LAMC2, LUC7L3, KCNJ15, TSPO2, CNDP2, TPD52,
P2RY8, RNF150, SERBP1, KIAA1143, CLEC2D, RIMBP3, TRIM16L, FOXK1, ESRRA, CHRNE, ATP5IF1, LLGL1, PLXNA1, COX16, EMX2, PLCXD3, AVPI1, ANKRD40, MEF2A, ZIC1, TRAM2, TRAF3, SLC66A3, CTTNBP2NL, GATA4,
AQP11, ADARB2, ZNF814, C1QTNF8, STXBP1, ZNF552, ADGRL1, OTUD7B, ENOX2, PTGIS, NLGN2, ORAI2, PRKCI, RPL13A, DCUN1D4, APBB2, LINC03122, ONECUT2, GOLT1B, CDC6, GFAP, NAA15, SYNPO2, REPS2, RGPD5,
FOXN4, FBXL18, ZBTB38, CNOT1, CACNA1I, BCL11A, TRIM67, ANKS4B, SAMD9, MBNL3, SPATA31D3, FAM222B, RGS7BP, MAPK1IP1L, OSBPL5, C16orf46, PODNL1, ENTPD1, SYT4, ARHGAP19, EPHA3, PEG10, UBXN4, ZFP36, CHST15,
SLFN13, MAF, ACSL5, CRX, DIO3, MEOX1, POLR2J, MPIG6B, CA5B, PHAF1, EDA, KRTAP26-1, GEMIN8, FBRSL1, RAB23, MYLK3, SLC2A8, CFHR5, VPS41, YWHAB, DOCK3, THEM6, STOML1, AGAP1, PSPH,
CATSPERB, TSHZ1, STXBP5, GPR153, USP45, SLC1A3, CYS1, TMEM50B, CD302, KCNA1, RNF6, EDA2R, FKBP5, OTUD4, BMI1, KANK4, DCTPP1, MLANA, CCR5, PCDHA7, CRISPLD2, FOXD4, ABLIM1, PARD6B, SCG5,
SPON1, AGO1, RGPD8, LCOR, MAB21L3, ARAP2, PRRX1, ADCY2, MME, FCSK, F11, UGDH, PPM1A, HMOX2, APBA1, GNA12, SLC39A10, COX15, FBLIM1, NAT8, PTPN3, SP3, LGI2, NDST1, GIMAP6,
C6orf120, DNMT3B, DDX18, RAB18, SBSPON, TMEM105, RAPH1, MRPL19, VPS26C, METTL2A, DMRTB1, NAA30, TCL1B, TASOR, TBX1, CHSY1, CCND1, NFYA, GARIN1B, MPPED2, SLC25A53, ARNT, CLCC1, PRR34, NAPG,
RANBP10, PCDHA2, TAB1, TMED3, C6orf89, PLEKHA6, NFAM1, RORA, DENND5A, STX3, YAP1, POLR1B, HPGD, VGLL4, BOD1L1, PRKACB, KCNIP4, DCAKD, ADD2, ST8SIA2, SYN2, RBMY1F, FGF18, LMCD1, DYNC1LI2,
ZMAT3, HMGB1, SYNC, WIPF3, CLCN5, FMN1, SMARCC2, ABHD13, XRCC5, TBL1X, RAB31, EIF5A2, SPPL3, UGT3A1, TP53, TIMP2, SRSF2, GRIA4, METTL13, PAX5, FMR1, LINC02897, PABIR3, AKNA, GABRA1,
AMER3, IGF1R, PLAC4, LPGAT1, CYRIA, TPD52L3, SLC13A3, DLG3, PCDH11Y, PTPRT, IHH, RBMX, RRP7A, WDR72, OR12D3, TMEM170B, CDC14B, PPM1D, ZNF696, TTBK1, IFI44L, PRICKLE2, AGPS, AEBP2, RC3H1,
SS18L1, ICAM1, VAMP4, VPS53, CHIC1, TCP10L2, SEC62, CDH6, TNS1, PRRC2B, ST6GAL2, DCC, ANK3, CLCN4, FAM131B, KIF18A, SREBF1, PCGF3, PLVAP, GFI1, ZNF879, SPEG, CYTH3, SEPTIN6, C1orf21,
GNAO1, ZIC5, PXDN, MRPS16, FCRL5, HEXIM1, KCNQ1, CEP85L, ZNF264, VTI1A, ZNF784, CD93, TBC1D24, ZNF488, TMEM216, SPRY1, STK11, NEXMIF, KHDRBS2, ZFP14, SPTB, YTHDC2, GOLGA3, MYO1H, ADM,
UBQLNL, FAM124A, CCR2, SYT12, CNNM1, EDAR, NDUFA10, RRN3, HMGCLL1, MTDH, RAB15, NTM, KIF13A, ATF3, ZNF148, ZDHHC21, GPR83, MCFD2, LRRC27, KCNK13, CC2D1A, RBM15B, DYRK3, DAP, ZNF785,
ZSWIM1, COLGALT1, TCF21, RIMS1, PCNP, SRCIN1, NFS1, GRIP1, MYEF2, TP53INP1, ELAPOR1, TRIM16, CCNYL1, MYO6, APOL1, PNMA1, MTSS2, DTX3L, GAB4, DUXA, SYNJ2BP, SEC24B, FEM1A, OTULINL, TEF,
POU6F1, CDK6, AMH, ADTRP, ZNF236, PRELID2, NSL1, ATOH8, CCNF, TNKS, ATP2A1, SGTB, UBA5, INSR, TMEM245, CNTN2, MESP1, PREPL, UBE2A, ITPRIPL2, HTT, PRRG2, CD1D, SHISAL1, PLCB1,
SORL1, ELL2, ANO6, GABRA4, SEMA5A, YES1, PRKAA2, CEP55, ADAMTSL1, WWP2, NAE1, NEK2, COL5A2, MED13, KRTAP1-3, AP3M1, FCHO2, SPNS3, KLRD1, DIAPH2, TREML2, CABLES1, TMEM54, FBXO30, POU3F2,
HLA-DQB2, SNX4, SLC25A15, CLEC5A, RBMY1A1, ZNF33B, MYH10, CSKMT, MYLK4, BARX2, OTUD1, ROBO2, KLHL15, PLA2G4D, SH3TC2, ZSCAN22, CETP, ITIH5, LCMT1, TADA3, TAF4, LIFR, TFDP2, BEND7, NUDT21,
RGPD4, GPR107, FGL2, CDKAL1, GBP5, AGPAT4, PRR20A, CLMN, FRMD4B, SLC5A3, IRAK4, PLIN4, LRRC8A, TIPE3, RBM14, GAS1, CABYR, RAD9B, KCNJ2, CTAGE1, SYT15, NPR3, TTC14, MPV17L, IPO5,
SLCO3A1, ZNF382, SLC5A9, FNDC5, VAMP3, YTHDF3, CISD2, LGI3, CXADR, C8orf34, TMEM63C, CELF3, CERK, CRYL1, HSDL2, MDM4, ENOPH1, GPIHBP1, KIAA0513, ATOH7, MPHOSPH8, OAF, EPB41L4A, SLC36A1, UBP1,
ATP6AP1, CCND2, PCSK9, LRRC3, PTER, ZFR2, ATOSA, HIPK1, LEPROT, CPSF6, TRDMT1, LCT, GRIP2, DYNLT5, ECE2, ABAT, TMEM236, PRL, CDC40, BPNT1, IL17RD, ZXDC, TBC1D30, PADI4, BEND4,
ELK4, IL33R, CLEC12B, CFTR, DENND4A, PIGX, NUDCD3, STS, PDE4DIP, ZFHX3, ZNF70, KIAA0408, LY75-CD302, OSBPL11, ZNF81, CPXM2, CAMK2D, STAG2, PBLD, GPR180, ARHGAP25, EYA3, SIGLEC1, FGD6, ADAM19,
SMAD3, CILK1, IGDCC4, PRPF18, TMEM108, ISM2, DMRT2, IFNK, NSUN7, SCN1A, ASCC2, GALC, PHKA2, MYO5B, MACF1, RSL1D1, PCARE, ABHD2, RHOA, COMMD3-BMI1, DYRK1A, CTNND1, GSG1L, CBFB, SMG7,
LDAF1, NFYB, KIAA1210, ALG10B, TBCCD1, TBX15, HPS5, TRAF3IP3, ZNF25, ZNF304, RAB35, PCDHA11, ZNF43, ALDH3A2, CRKL, PCDHA9, FARP2, TIPIN, TNR, RSAD2, TMEM120B, COQ7, POLR1G, RIMKLA, SLITRK5,
SLC26A1, SMAD2, TTR, CXCL12, KHSRP, SLC4A9, ZNF831, ZNF367, ACSL1, RSU1, ELL, CCDC88C, OSBPL7, GFOD1, KIAA1328, PDCD1LG2, ARHGAP28, RITA1, DACH1, SMC1B, TTC22, BDP1, RNF167, IGSF11, KMT2E,
MRPL9, GSK3B, ADGRL3, BCLAF3, FAM53C, BBS7, TMEM40, SLU7, ADCYAP1, RALGPS1, PXMP4, MBOAT1, ARSB, CYCSP5, TSPAN33, LIMK2, TRIM59, FAP, ZDHHC7, ADAT2, ZNF275, TRAPPC9, EIF4B, FXYD3, SEPTIN11,
IRF6, TFCP2L1, LINC02872, CFLAR, GPI, MYBBP1A, IRF1, LMX1B, TMEM237, DCTN5, STRAP, PSMF1, MTFMT, NUS1, FCMR, STMN1, C8B, TAFA1, ATG5, TGFB3, DAND5, RAB11A, ASB1, ITGB3, C17orf78,
YWHAE, LETM1, ZNF839, TRIM52, CCDC32, RYBP, ITM2A, HDX, ELAC2, AGPAT5, RNF141, NR4A3, PPP1R9A, LGALS8, SERPINB5, MSANTD2, ABCE1, BNIP2, NRN1, PRSS12, NR2E3, POU2F1, LYPLA2, FBXL20, TSLP,
CD33, PCDHA6, KCNJ5-AS1, CPPED1, ZNF470, ZDHHC9, SCAMP5, GATAD2B, RBMY1D, MTCL1, ZNF662, CIC, KIAA0232, RPL27A, MRPL22, DNAJC27, SDE2, GGA3, ZSWIM7, POGZ, HYCC2, PPDPF, MIEF2, MAGEA3, LMLN,
PCDH7, GRAMD2B, TBC1D16, TMEM132D, MDM2, RTL3, BET1L, KCNJ10, PRR20B, PMM1, GYPA, YPEL1, LINC01588, CASQ2, CHP2, ARID1B, FOXD4L3, PEAK3, SCN4B, ARHGEF33, RHOF, CACNG7, SLC25A38, PTPN14, TRMT5,
CEP19, ENTREP2, MEFV, SCN3A, TMEM41B, TRIP13, AGT, HOGA1, TMEM200A, CPNE9, TMEM184C, PRKCB, CYP11B1, RPP30, APC, KCTD7, SC5D, COQ4, PCDHA5, PDPK1, CFAP44, ZC3HC1, FFAR3, GRSF1, C17orf100,
HRH3, TOR1AIP2, ADGRG6, RGS3, CACNA1E, MTPAP, LRRC59, OR6A2, MTF1, PLD4, THSD4, RRP15, GPR26, CYB5R3, AP2B1, MIER1, ARPIN-AP3S2, HTR3C, RGPD6, KCNK10, ITCH, DAAM2, ARF1, DNAJC16, ZNF827,
ATP9B, NKAIN4, ADCY7, DCAF8L1, TRPS1, HP1BP3, C20orf202, LDLR, CHRNA5, IRAK2, SLC25A36, MACC1, BTG2, CASP2, ABL2, KLHL9, ESRP1, FDX1, ZNF714, INCENP, KLHL40, ZNF439, TUSC2, INPP5B, R3HDM1,
COL4A4, ATL3, ST8SIA3, SERPINA10, SPRED2, SMG9, ZFP36L2, ZMIZ1, AP3S2, TBC1D8B, HNRNPU, SLC2A4, HEMK2, TMPRSS13, PRR20E, MTCL3, UCP3, GNA13, FCRL3, EREG, CNPY1, NDOR1, CCL20, DRD2, TOB2,
ARNT2, FGD4, TCF3, PRRC2C, FNDC3A, DSEL, CSNK1G2, RCSD1, CDK8, EVPLL, PIKFYVE, LUZP1, LIPG, ITGA11, TCF12, STEEP1, CHRNA4, ADARB1, SERINC1, RGMB, CHST6, SLC9A8, DCAF4L1, FAHD2A, KAZN,
CBY1, HBG2, INO80D, PPP1R3B, DAGLA, TACR1, SLC12A7, PSAP, SOCS5, OXCT1, ANXA13, PAQR3, GGCX, ACTR10, ADGRF4, RHCG, NKAIN3, PPM1F, SUFU, ZFP62, PRDM15, FILIP1, LRRC40, PHKG2, COL4A2,
DUOX2, CELF1, ZNF75D, DCLK2, TMEM74B, PPP1R13B, DDX17, TSPAN14, KCNA6, CALU, DCUN1D5, CYTH4, GDPD4, THG1L, DOCK8, CYB5D1, FOXP1, SV2B, RASAL1, CUX1, BMPR2, AAK1, VPS37B, SLC17A8, GPHA2,
GABPA, FGD5, KLF12, RBM20, WDR47, CASP10, UTP6, ROBO1, RASSF3, TEKT4P2, RETREG1, CREBBP, NIBAN1, NANOG, BCAP29, SNX30, ZNF445, FAM168B, DNAJC19, NT5C1B-RDH14, ANO7, CFL2, PCDHA13, GOLGA2, CACUL1

Set: hsa-miR-4327
